Organism: Drosophila melanogaster
Source: Alliance of Genome Resources disease annotations
Evidence codes: IEA electronic annotation

Associated genes (1):
- snz (snazarus): implicated via orthology, IEA based on MDM1 (Sce)

Disease: autosomal recessive spinocerebellar ataxia 20
An autosomal recessive cerebellar ataxia that is characterized by severely delayed psychomotor development with poor or absent speech, wide-based or absent gait, coarse facies, and cerebellar atrophy and that has material basis in homozygous mutation in the SNX14 gene on chromosome 6q14.
Identifier: DOID:0080066
Synonyms: SCAR20
Parent terms: is a autosomal recessive cerebellar ataxia
